Organism: Homo sapiens
Source: CellMarker 2.0
Tissue: Large intestine
Condition: normal

Marker genes (2):
- PECAM1 (platelet and endothelial cell adhesion molecule 1): reported as CD31; experiment (PMID 35080810)
- CD34 (CD34 molecule): experiment (PMID 35080810)

Cell type: Endothelial cell, Large intestine
Cell Ontology: CL:0000115
Papers: Cancer-associated fibroblasts at the unfavorable desmoplastic stroma promote colorectal cancer aggressiveness: Potential role of ADAM9. International journal of cancer 2022 (PMID 35080810)
